YD38
Homo sapiens, Harmonizome dataset CCLE Cell Line Gene CNV Profiles

cell line derived from upper_aerodigestive_tract (Cancer Cell Line Encyclopedia)

Set type: cell line
Association: gene-cell line associations by copy number variation of gene across cell lines
Measurement: copy number variation by microarray

High copy number (437):
TP53INP2, HMGB3P1, NDRG3, MTCL2, NCOA6, MYL9, NORAD, RAB5IF, DSN1, ULK1, EPB41L1, AAR2, TGIF2, SLA2, TGIF2-RAB5IF, GGT7, ASIP, ACSS2, PROCR, MIR499B, EDEM2, MYH7B, MIR499A, GSS, TRPC4AP,
DLGAP4, RBM39, ROMO1, RBM12, NFS1, ERGIC3, CPNE1, SPAG4, FER1L4, AHCY, ITCH, PIGU, DYNLRB1, MIR644A, MAP1LC3A, GDF5, EIF6, MMP24, SACK1C, PHF20, SCAND1, CNBD2, LOC100272216, GTF2H2C, GTF2H2C_2,
CEP250, UQCC1, C20orf173, ZNF658, SLIT1, ARHGAP19-SLIT1, EFNA5, GUSBP3, BRINP1, TLR4, SNORA70C, WHRN, ATP6V1G1, TMEM268, TRIM32, SH3GLB2, MIGA2, DOLPP1, CRAT, IER5L, PTPA, ZFP37, AKNA, AMBP, KIF12,
ZNF618, MIR455, LOC100505478, DOLK, SLC31A2, FKBP15, NUP188, ARHGEF37, TNFSF8, C5, POLE3, HDHD3, ALAD, BSPRY, RGS3, C9orf43, MIR147A, PRPF4, RNF183, LOC728819, DYNC2LI1, ABCG5, WDR31, PLEKHH2, SLC46A2,
RAB14, ORM2, ASTN2-AS1, LINC00474, LOC100506100, ZDHHC12, ZER1, PKN3, SET, ENDOG, PHYHD1, TBC1D13, SPOUT1, LRRC8A, TNFSF15, TNC, DYNC2I2, GLE1, SPTAN1, ODF2, SLC27A4, COL27A1, CNTRL, CDC26, FBXW2,
LOC100288842, PSMD5, SLC31A1, MIR4672, AK1, ST6GALNAC6, CUTALP, PHF19, TRAF1, DELEC1, MEGF9, CDK5RAP2, MIR219B, URM1, MIR219A2, CERCAM, CAPZB, ABCG8, STOM, GSN, FAM225A, FAM225B, KYAT1, INIP, HSDL2,
COQ4, TRUB2, PIP5KL1, KIAA1958, ST6GALNAC4, OR1L4, OR1B1, OR1L3, OR1Q1, PTGS1, SNX30, OR1L1, MRRF, OR1J1, OR1L8, OR1N2, OR1J2, OR1J4, OR1N1, RPL12, SNORA65, RABEPK, PPP6C, ESPNP, SCAI,
GGTA1P, PAPPA, ASB6, C9orf50, NTMT1, ZNF79, KCNB2, PLAC9, MIR181A2, MIR181B2, MIR181A2HG, GOLGA1, OLFML2A, LRSAM1, DPM2, LINC00963, NIBAN2, LMX1B, OR5C1, OR1K1, OR1L6, C9orf78, CRB2, MIR601, TOR1B,
TOR1A, FNBP1, LHX6, RBM18, ADGRD2, NR5A1, MIR2861, CDK9, MIR3960, LOC100129034, ENG, FPGS, PSMB7, PTRH1, CFAP157, TTC16, SH2D3C, DAB2IP, TOR2A, PBX3, LHX2, PTGES, ZBTB34, MIR3911, GARNL3,
SLC2A8, MIR4478, NRON, BBLN, LCN2, SWI5, GOLGA2, PTGES2-DT, PTGES2, SLC25A25-AS1, MVB12B, CIZ1, MIR199B, DNM1, MIR3154, GPR107, ZBTB43, ARPC5L, RPL35, HSPA5, CCDC88B, PRDX5, TRMT112, PRRX2, MIR1237,
RPS6KA4, WDR38, EEIG1, YTHDC1, NAIF1, PDCL, SNORD90, RC3H2, ZBTB26, MIR600, ZBTB6, MIR600HG, STRBP, GPR21, NEK6, RABGAP1, ZFTA, TTLL11, NR6A1, MAPKAP1, NCS1, LOC100272217, ASS1, MORN5, STXBP1,
SLC25A25, SPINDOC, ANGPTL2, CATSPERZ, KCNK4, ESRRA, GPR137, TRPT1, FERMT3, MED22, RPL7A, ADAMTS13, SURF4, SNORD36A, SNORD36C, SNORD36B, SNORD24, SURF2, REXO4, SURF1, STKLD1, PTBP3, NDUFA8, EXOSC2, PRDM12,
MYMK, CACFD1, SLC2A6, FAM163B, ADAMTSL2, RASGRP2, ZNF883, GAPVD1, FLRT1, PPP1R14B, PLCB3, BAD, DNAJC4, NUDT22, VEGFB, FKBP2, SLC22A12, SLC22A11, STIP1, SURF6, MIR4669, MST1P2, GTF3C5, RALGDS, ABO,
GBGT1, OBP2B, GFI1B, TSC1, GTF3C4, DBH, FUBP3, DENND1A, RALGPS1, MARK2, RCOR2, SPACA9, NRXN2, DDX31, TTF1, BARHL1, SARDH, MED27, CFAP77, MIR3689D2, FCN2, FCN1, MIR3689B, MIR3689E, MIR3689F,
MIR3689C, MIR3689D1, MIR3689A, SF1, PYGM, PAEP, PPP1R26, PPP1R26-AS1, OBP2A, LCN1, PIERCE1, BRD3OS, RNU6ATAC, BRD3, MRPS2, AK8, UCK1, MACROD1, SETX, NTNG2, NAA40, RAPGEF1, KCNT1, LCN9, SOHLH1,
GLT6D1, LINC01502, ZFP36L2, LINC01126, AIF1L, PLPP7, WDR5, FIBCD1, CAMSAP1, QRFP, MAP4K2, MEN1, RFPL4A, COL5A1, SNORD62A, POMT1, SNORD62B, RXRA, FAM78A, PRRC2B, LAMC3, SYT1, COX8A, SHANK2, CDC42BPG,
LINC02907, THADA, ASTN2, NUP214, ABL1, MIR192, MIR194-2, OTUB1, VAV2, CTTN, ARL2, GPHA2, PPP2R5B, EHD1, CXADRP2, FADD, MIR548K, PPFIA1, SAC3D1, SNX15, ARL2-SNX15, LOC646214, BATF2, MAJIN, ATG2A,
FLJ42102, ANO1, NAALADL1, ZNHIT2, FAU, MRPL49, TM7SF2, CDCA5, CATSPERH, VPS51, ZFPL1, MST1L

Low copy number (235):
SLC7A11 SGK2 MIR3925 ZNF683 ITPR1 CERS3 ZNF169 CCDC77 OR4C12 OR4C13 MIR885 TOR4A DCAF8L2 PLA2G4A ARSB FOXJ3 OR5I1 OR5W2 LINC00852 GHRLOS GHRL TRIM51G TRIM49B HCG4B TAMM41
OR4C46 CAV3 VHL IL17RE PRRT3-AS1 CIDEC JAGN1 CRELD1 PRRT3 ARPC4 TADA3 CPNE9 OGG1 CAMK1 BRPF1 FANCD2 CIDECP1 EMC3 LOC401052 FANCD2OS BRK1 SMARCC1 LOC646813 NCKAP5 SEC13
RPUSD3 LINC00606 SLC6A1-AS1 HRH1 RAD18 SSUH2 IL17RC MTMR14 LHFPL4 SETD5 THUMPD3-AS1 MIR548AI TMEM43 MICAL2 CWF19L2 THUMPD3 TRIM64C TATDN2 MIR3182 FOCAD FYN TTLL3 ARPC4-TTLL3 LINC00312 MAGI2-AS3
FOLH1 TRIM48 OXTR SLC6A1 MIR3134 PDZD2 PRR20C PRR20D PRR20A PRR20E PRR20B LRRN1 FRY F11 CNTN4-AS2 TRNT1 CFHR4 F13A1 BHLHE40 EGOT CRBN MIR4790 SLC6A11 ATP2B2 VGLL4
EDEM1 SUMF1 LMCD1 BHLHE40-AS1 LOC441601 IL5RA SYN2 WDR7 CTNNB1 ARL8B CIMIP6 IGSF3 SMYD3 SPACA5B SPACA5 LOC440040 PHKA1 SETMAR IRF8 ACYP2 PNPLA1 LINC00891 LOC100132741 FRMD8P1 LAS1L
ULK4 INGX OGT TAF1 RPS4X CITED1 ZC4H2 ZC3H12B LINC00971 TAFA5 RPS26P11 CXCR3 GCNA ERCC6L PIN4 GJB1 ZMYM3 NONO ITGB1BP2 PDZD11 DLG3 GDPD2 RAB41 ARR3 KIF4A
HDAC8 FLJ44635 SRGAP3 SHISA9 SLC7A3 CXorf65 IL2RG FOXO4 SNX12 IGBP1 P2RY4 AWAT1 MIR223 NALF2 EFNB1 SIPA1L3 MED12 NLGN3 TEX11 SLC6A18 LMCD1-AS1 YIPF6 RTL5 MIR676 SLC6A19
PJA1 STARD8 MIR4457 CLPTM1L AWAT2 PSMG4 RAD51B EDA2R AR IRAK2 SLC6A3 HEPH OTUD6A MIR4635 SDHAP3 VSIG4 SLC12A7 NKD2 LOC100506688 IRX1 LINC01278 EXOC3-AS1 SLC9A3-OT1 EXOC3 MIR4456
SLC9A3 SPIN4 LINC01019 MIR1468 AMER1 ASB12 MRPL36 LOC728613 ZXDB CIMAP2 PDCD6 AHRR MTMR8 NDUFS6 MIR4277 LPCAT1 ZXDA MSN IRX2-DT LRRC14B IRX4 ZBTB20 SPIN2A IRX2 FARP1
PLEKHG4B TERT GRM7 UBQLN2 ARHGEF9 MIR4536-1 MAGEH1 FOXR2 USP51 SPIN2B
